Cell type: Goblet cell, Undefined
Species: Homo sapiens
Database: CellMarker 2.0
Cell Ontology: CL:0000160
Papers: QRICH1 dictates the outcome of ER stress through transcriptional control of proteostasis. Science (New York, N.Y.) 2021 (PMID 33384352)
Tissue: Undefined
Condition: normal

Marker genes (1):
- MUC2 (mucin 2, oligomeric mucus/gel-forming): experiment (PMID 33384352)
